Organism: Drosophila melanogaster
Source: FlyEnrichr library GO Biological Process 2018
Set type: genes annotated to a Gene Ontology biological process

Genes (46):
- CG10365 (uncharacterized protein)
- CG2540 (uncharacterized protein)
- CG30022 (uncharacterized protein)
- CG33178 (uncharacterized protein)
- Cth (Cystathionine gamma-lyase)
- eEF1gamma (eukaryotic translation elongation factor 1 gamma)
- Gclc (Glutamate-cysteine ligase catalytic subunit)
- Gclm (Glutamate-cysteine ligase modifier subunit)
- gfzf (GST-containing FLYWCH zinc-finger protein)
- Ggt-1 (gamma-glutamyl transpeptidase)
- GstD1 (Glutathione S transferase D1)
- GstD10 (Glutathione S transferase D10)
- GstD11 (Glutathione S transferase D11)
- GstD2 (Glutathione S transferase D2)
- GstD3 (Glutathione S transferase D3)
- GstD4 (Glutathione S transferase D4)
- GstD5 (Glutathione S transferase D5)
- GstD6 (Glutathione S transferase D6)
- GstD7 (Glutathione S transferase D7)
- GstD8 (Glutathione S transferase D8)
- GstD9 (Glutathione S transferase D9)
- GstE1 (Glutathione S transferase E1)
- GstE10 (Glutathione S transferase E10)
- GstE11 (Glutathione S transferase E11)
- GstE12 (Glutathione S transferase E12)
- GstE13 (Glutathione S transferase E13)
- GstE14 (Glutathione S transferase E14)
- GstE2 (Glutathione S transferase E2)
- GstE3 (Glutathione S transferase E3)
- GstE4 (Glutathione S transferase E4)
- GstE5 (Glutathione S transferase E5)
- GstE6 (Glutathione S transferase E6)
- GstE7 (Glutathione S transferase E7)
- GstE8 (Glutathione S transferase E8)
- GstE9 (Glutathione S transferase E9)
- GstO1 (Glutathione S transferase O1)
- GstO2 (Glutathione S transferase O2)
- GstO3 (Glutathione S transferase O3)
- GstS1 (Glutathione S transferase S1)
- GstT1 (Glutathione S transferase T1)
- GstT2 (Glutathione S transferase T2)
- GstT3 (Glutathione S transferase T3)
- GstT4 (Glutathione S transferase T4)
- GstZ1 (Glutathione S transferase Z1)
- GstZ2 (Glutathione S transferase Z2)
- se (sepia)

Gene list: glutathione metabolic process (GO:0006749)
